# chordate pharyngeal muscle development

Organism: Danio rerio
Source: ZFIN single-gene phenotypes, by affected structure or process
Aspect: biological process

The process whose specific outcome is the progression of the pharyngeal muscle over time, from its formation to the mature structure. A pharyngeal muscle is any muscle that forms part of the pharynx.

Genes whose perturbation gives this phenotype (1):
- tbx1 (T-box transcription factor 1): (disrupted) tbx1<tm208/tm208> ZDB-PUB-080326-11

Identifier: GO:0043282
Parent terms: is a muscle organ development; part of chordate pharynx development
